increased histone H3-K9 acetylation at centromere outer repeat during vegetative growth
Schizosaccharomyces pombe, PomBase single-locus phenotype annotations

A cellular process phenotype observed in the vegetative growth phase of the life cycle in which acetylation of lysine at position 9 of histone H3 in centromere outer repeat regions occurs to a greater extent than normal.

Identifier: FYPO:0006814
Synonyms: abnormal histone H3-K9 acetylation at centromere otr during vegetative growth; abnormal histone H3-K9 acetylation at centromeric outer repeat region during vegetative growth; increased histone H3K9 acetylation at centromere outer repeat during vegetative growth
Parent terms: is a increased histone H3-K9 acetylation during vegetative growth; is a increased histone H3 acetylation during vegetative growth

Genes whose perturbation gives this phenotype (7):
- clr3 (class 2 histone deacetylase Clr3): clr3delta (deletion, Chromatin immunoprecipitation experiment) PMID:23851719; clr3delta (deletion, Chromatin immunoprecipitation experiment) PMID:30573453
- clr4 (histone lysine H3-K9 methyltransferase (Suv39) Clr4): clr4-set (amino_acid_mutation, Not assayed or wild type, Chromatin immunoprecipitation experiment) PMID:30652128; clr4delta (deletion, Chromatin immunoprecipitation experiment) PMID:23851719; clr4delta (deletion, Chromatin immunoprecipitation experiment) PMID:30652128
- dcr1 (dicer): dcr1delta (deletion, Chromatin immunoprecipitation experiment) PMID:38048463
- epe1 (Jmjc domain-containing protein Epe1): epe1+ (wild_type, Overexpression, Chromatin immunoprecipitation experiment) PMID:30573453
- sir2 (histone deacetylase, Sirtuin family, NAD-dependent Sir2): sir2delta (deletion, reporter gene assay) PMID:12867036; sir2delta (deletion, Chromatin immunoprecipitation experiment) PMID:30573453
- SPOM_SPAC4H3.06 (uncharacterized protein): rss1delta (deletion, Chromatin immunoprecipitation experiment) PMID:38048463
- spt6 (transcription elongation factor Spt6): spt6-K20 (partial_amino_acid_deletion, Not assayed or wild type, Chromatin immunoprecipitation experiment) PMID:23851719
